Organism: Mus musculus
Source: MSigDB 2026.2.Mm, Mammalian Phenotype Ontology

Members (37):
Bbs2, Chd7, Sdccag8, Aipl1, Pde6d, Rtbdn, Cacna1f, Cngb3, Nxnl2, Ppt1, Clcc1, Asrgl1, Pde6c, Tlcd3b, Mir124a-1hg, Epg5, C1qtnf5, Nxnl1, Crx, Yap1, Rpgr, Rp2, Syne2, Prph2, Rs1,
Mef2d, Guca1a, Mitf, Mirc35hg, Stra6, Mir124a-1, Otx2, Impg2, Bsg, Usp45, Cx3cr1, Gucy2e

Set: MP_DECREASED_RETINA_CONE_CELL_NUMBER
reduced number of one of the photoreceptor cell types in the retina, in which the photopigment is in invaginations of the cell membrane of the outer segment
Exact source: MP:0008446
